extensor digitorum longus
Mus musculus, Alliance of Genome Resources curated wild-type expression

Identifier: EMAPA:35330
Parent terms: is a lower leg muscle
Aspect: anatomical structure

Genes expressed here (40):
- 2310065F04Rik (RIKEN cDNA 2310065F04 gene): (TS28, RT-PCR) PMID:32960481
- Actn2 (actinin alpha 2): (TS28, immunohistochemistry) PMID:20368620
- Atp2a1 (ATPase, Ca++ transporting, cardiac muscle, fast twitch 1): (TS28, RT-PCR) PMID:25640239
- Bc1 (brain cytoplasmic RNA 1): (TS28, northern) PMID:8904788
- Chrna1 (cholinergic receptor nicotinic alpha 1 subunit): (TS28, northern) PMID:8904788
- Ckb (creatine kinase, brain): (TS28, RT-PCR) PMID:10417818; (TS26, RT-PCR) PMID:10417818
- Ckm (creatine kinase, muscle): (TS26, RT-PCR) PMID:10417818; (TS28, RT-PCR) PMID:10417818
- Gnl3 (guanine nucleotide binding protein nucleolar 3): (TS28, immunohistochemistry) PMID:19914205
- Mettl21c (methyltransferase 21C, AARS1 lysine): (TS28, western) PMID:29719249; (TS28, knock-in reporter) PMID:29719249
- Mir486 (microRNA 486): (TS28, northern) PMID:20142475
- Mrln (myoregulin): (TS28, RT-PCR) PMID:25640239
- Mybpc1 (myosin binding protein C, slow-type): (TS28, northern) PMID:10024132
- Mybpc2 (myosin binding protein C, fast-type): (TS28, northern) PMID:10024132
- Myh1 (myosin, heavy polypeptide 1, skeletal muscle, adult): (TS26, immunohistochemistry) PMID:17584907; (TS28, RT-PCR) PMID:19922871; 1 more
- Myh2 (myosin, heavy polypeptide 2, skeletal muscle, adult): (TS23, immunohistochemistry) PMID:17584907; (TS28, RT-PCR) PMID:19922871; 1 more
- Myh4 (myosin, heavy polypeptide 4, skeletal muscle): (TS28, RT-PCR) PMID:19922871
- Myh7 (myosin, heavy polypeptide 7, cardiac muscle, beta): (TS26, immunohistochemistry) PMID:17584907; (TS28, RT-PCR) PMID:19922871; 1 more
- Myh7b (myosin, heavy chain 7B, cardiac muscle, beta): (TS28, RT-PCR) PMID:19922871
- Neb (nebulin): (TS28, immunohistochemistry) PMID:20368620
- Panx1 (pannexin 1): (TS28, immunohistochemistry) PMID:29744875; (TS28, western) PMID:29744875; 1 more
- Panx3 (pannexin 3): (TS28, RT-PCR) PMID:29744875; (TS28, western) PMID:29744875
- Pax7 (paired box 7): (TS28, immunohistochemistry) PMID:19914205
- Popdc1 (popeye domain cAMP effector 1): (TS28, northern) PMID:10882522
- Popdc2 (popeye domain containing 2): (TS28, northern) PMID:10882522; (TS28, RT-PCR) PMID:18189275
- Popdc3 (popeye domain containing 3): (TS28, northern) PMID:10882522
- Ryr1 (ryanodine receptor 1, skeletal muscle): (TS28, western) PMID:9384575
- Ryr3 (ryanodine receptor 3): (TS28, western) PMID:9384575
- Sox6 (SRY (sex determining region Y)-box 6): (TS28, RT-PCR) PMID:19922871
- Stac3 (SH3 and cysteine rich domain 3): (TS28, RT-PCR) PMID:23626854
- Tmod1 (tropomodulin 1): (TS28, immunohistochemistry) PMID:20368620; (TS28, western) PMID:20368620
- Tmod3 (tropomodulin 3): (TS28, immunohistochemistry) PMID:20368620; (TS28, western) PMID:20368620
- Tmod4 (tropomodulin 4): (TS28, immunohistochemistry) PMID:20368620; (TS28, western) PMID:20368620
- Tnni1 (troponin I, skeletal, slow 1): (TS28, RT-PCR) PMID:19922871
- Tnni2 (troponin I, skeletal, fast 2): (TS28, RT-PCR) PMID:19922871
- Tnnt3 (troponin T3, skeletal, fast): (TS28, RT-PCR) PMID:19922871
- Vgll3 (vestigial like family member 3): (TS28, RT-PCR) PMID:19118645
- Yif1a (Yip1 interacting factor homolog A (S. cerevisiae)): (TS28, RT-PCR) PMID:25208654
- Yif1b (Yip1 interacting factor homolog B (S. cerevisiae)): (TS28, RT-PCR) PMID:25208654
- Yipf5 (Yip1 domain family, member 5): (TS28, RT-PCR) PMID:25208654
- Yipf7 (Yip1 domain family, member 7): (TS28, RT-PCR) PMID:25208654; (TS28, western) PMID:25208654
